Gene set: muscle organ development
Species: Homo sapiens
Database: Harmonizome dataset GO Biological Process Annotations 2015
Description: The process whose specific outcome is the progression of the muscle over time, from its formation to the mature structure. The muscle is an organ consisting of a tissue made up of various elongated cells that are specialized to contract and thus to produce movement and mechanical work. (Gene Ontology, GO_0007517)
Link: http://amigo.geneontology.org/amigo/term/GO:0007517
Set type: biological process

Genes (105):
- ACHE (acetylcholinesterase (Yt blood group))
- AEBP1 (AE binding protein 1)
- ALX4 (ALX homeobox 4)
- ANKRD2 (ankyrin repeat domain 2)
- ASS1 (argininosuccinate synthase 1)
- BASP1 (brain abundant membrane attached signal protein 1)
- CACNA1H (calcium voltage-gated channel subunit alpha1 H)
- CACNA1S (calcium voltage-gated channel subunit alpha1 S)
- CAPN3 (calpain 3)
- CAV3 (caveolin 3)
- CAVIN4 (caveolae associated protein 4)
- CD164 (CD164 molecule)
- CENPF (centromere protein F)
- CHAT (choline O-acetyltransferase)
- CHD2 (chromodomain helicase DNA binding protein 2)
- CHODL (chondrolectin)
- CNTFR (ciliary neurotrophic factor receptor)
- COL6A3 (collagen type VI alpha 3 chain)
- COPRS (coordinator of PRMT5 and differentiation stimulator)
- CRYAB (crystallin alpha B)
- CTF1 (cardiotrophin 1)
- CXCL10 (C-X-C motif chemokine ligand 10)
- DISP1 (dispatched RND transporter family member 1)
- DMD (dystrophin)
- EGR3 (early growth response 3)
- EID2 (EP300 interacting inhibitor of differentiation 2)
- EID2B (EP300 interacting inhibitor of differentiation 2B)
- EMD (emerin)
- ETV1 (ETS variant transcription factor 1)
- EVC (EvC ciliary complex subunit 1)
- FGFRL1 (fibroblast growth factor receptor like 1)
- FHL1 (four and a half LIM domains 1)
- FHL3 (four and a half LIM domains 3)
- FKTN (fukutin)
- FOXK1 (forkhead box K1)
- FOXL2 (forkhead box L2)
- FOXO4 (forkhead box O4)
- FRG1 (FSHD region gene 1)
- FXR1 (FMR1 autosomal homolog 1)
- HBEGF (heparin binding EGF like growth factor)
- ID3 (inhibitor of DNA binding 3)
- IGF1 (insulin like growth factor 1)
- ITGA11 (integrin subunit alpha 11)
- ITGA7 (integrin subunit alpha 7)
- ITGB1BP2 (integrin subunit beta 1 binding protein 2)
- JPH1 (junctophilin 1)
- KMT5B (lysine methyltransferase 5B)
- KY (kyphoscoliosis peptidase)
- LAMA2 (laminin subunit alpha 2)
- LAMA5 (laminin subunit alpha 5)
- LARGE1 (LARGE xylosyl- and glucuronyltransferase 1)
- LBX1 (ladybird homeobox 1)
- MAPK12 (mitogen-activated protein kinase 12)
- MEF2A (myocyte enhancer factor 2A)
- MEF2C (myocyte enhancer factor 2C)
- MEF2D (myocyte enhancer factor 2D)
- MKX (mohawk homeobox)
- MNX1 (motor neuron and pancreas homeobox 1)
- MRAS (muscle RAS oncogene homolog)
- MRTFB (myocardin related transcription factor B)
- MSC (musculin)
- MSTN (myostatin)
- MSX1 (msh homeobox 1)
- MYF5 (myogenic factor 5)
- MYH3 (myosin heavy chain 3)
- MYH6 (myosin heavy chain 6)
- MYMK (myomaker, myoblast fusion factor)
- MYOD1 (myogenic differentiation 1)
- NEB (nebulin)
- PAX3 (paired box 3)
- PAXBP1 (PAX3 and PAX7 binding protein 1)
- PITX1 (paired like homeodomain 1)
- PITX2 (paired like homeodomain 2)
- POPDC1 (popeye domain cAMP effector 1)
- POU6F1 (POU class 6 homeobox 1)
- RIPOR2 (RHO family interacting cell polarization regulator 2)
- SCN8A (sodium voltage-gated channel alpha subunit 8)
- SGCA (sarcoglycan alpha)
- SGCB (sarcoglycan beta)
- SGCD (sarcoglycan delta)
- SGCE (sarcoglycan epsilon)
- SGCG (sarcoglycan gamma)
- SGCZ (sarcoglycan zeta)
- SIRT1 (sirtuin 1)
- SMTN (smoothelin)
- SOX6 (SRY-box transcription factor 6)
- SPEG (striated muscle enriched protein kinase)
- SRI (sorcin)
- STRA6 (signaling receptor and transporter of retinol STRA6)
- TAGLN (transgelin)
- TBX1 (T-box transcription factor 1)
- TCF12 (transcription factor 12)
- TCF21 (transcription factor 21)
- TCF23 (transcription factor 23)
- TEAD4 (TEA domain transcription factor 4)
- TRIM72 (tripartite motif containing 72)
- TWIST1 (twist family bHLH transcription factor 1)
- UNC45A (unc-45 myosin chaperone A)
- UNC45B (unc-45 myosin chaperone B)
- USP2 (ubiquitin specific peptidase 2)
- UTRN (utrophin)
- VAMP5 (vesicle associated membrane protein 5)
- WT1 (WT1 transcription factor)
- XBP1 (X-box binding protein 1)
- ZFHX3 (zinc finger homeobox 3)
